Organism: Homo sapiens
Source: Orphanet rare diseases and associated genes

Associated genes (1):
- CNNM4 (cyclin and CBS domain divalent metal cation transport mediator 4): disease-causing germline mutation(s) (loss of function), PMID:19200525 PMID:24194943

Disease: Jalili syndrome
Jalili syndrome is characterized by the association of amelogenesis imperfecta (AI) and cone-rod retinal dystrophy (CORD).
Identifier: ORPHA:1873
Parent terms: is a Malformation syndrome with odontal and/or periodontal component; is a Rare disorder with progressive generalized retinal disorder as a major feature; is a Genetic malformation syndrome with odontal and/or periodontal component
